microRNA set: TOP2A
Species: Homo sapiens
Database: miEAA, miRTarBase mature

microRNAs (17):
- hsa-miR-1226-3p
- hsa-miR-186-5p
- hsa-miR-193b-3p
- hsa-miR-203a-3p
- hsa-miR-21-5p
- hsa-miR-218-5p
- hsa-miR-3668
- hsa-miR-4524b-3p
- hsa-miR-495-3p
- hsa-miR-520d-5p
- hsa-miR-524-5p
- hsa-miR-561-3p
- hsa-miR-5688
- hsa-miR-7-1-3p
- hsa-miR-7-2-3p
- hsa-miR-7-5p
- hsa-miR-708-5p
